microRNA set: Reperfusion Injury
Species: Mus musculus
Database: miEAA, miRWalk Diseases mature

microRNAs (1):
- mmu-miR-320-3p
